# Signal regulatory protein family interactions

Organism: Homo sapiens
Source: miEAA, miRPathDB Reactome mature

microRNAs (1):
hsa-miR-135a-5p
